Disease: autistic disorder
Species: Danio rerio
Database: Alliance of Genome Resources disease annotations
Description: An autism spectrum disorder that is characterized by symptoms across all three symptom domains (communication, social, restricted repetitive interests and behaviors), delayed language development, and symptom onset prior to age 3 years.
Identifier: DOID:12849
Synonyms: autism; AUTISM WITH OR WITHOUT SEIZURES; autistic behavior; AUTISTIC DISORDER OF CHILDHOOD ONSET; autistic disorders; childhood autism
Parent terms: is a autism spectrum disorder
Child terms with annotated genes: adenylosuccinase lyase deficiency (1); Timothy syndrome (7); macrocephaly-autism syndrome (2); chromosome 16p11.2 deletion syndrome, 593-kb (36); branched-chain keto acid dehydrogenase kinase deficiency (1); intellectual disability-severe speech delay-mild dysmorphism syndrome (2)
Evidence codes: IEA electronic annotation; TAS traceable author statement

Associated genes (87):
- ank2a (ankyrin 2a, neuronal): implicated via orthology, IEA based on Ank2 (Mmu)
- ank2b (ankyrin 2b, neuronal): implicated via orthology, IEA based on Ank2 (Mmu)
- c4b (complement C4B (Chido/Rodgers blood group)): implicated via orthology, IEA based on C4B (Hsa)
- caprin1a (cell cycle associated protein 1a): implicated via orthology, IEA based on CAPRIN1 (Hsa)
- caprin1b (cell cycle associated protein 1b): implicated via orthology, IEA based on CAPRIN1 (Hsa)
- ccl38.1 (chemokine (C-C motif) ligand 38, duplicate 1): marker via orthology, IEA based on CCL2 (Hsa)
- ccl38.6 (chemokine (C-C motif) ligand 38, duplicate 6): marker via orthology, IEA based on CCL2 (Hsa)
- cntnap2a (contactin associated protein 2a): implicated via orthology, IEA based on CNTNAP2 (Hsa)
- cntnap2b (contactin associated protein 2b): implicated via orthology, IEA based on CNTNAP2 (Hsa)
- dab1a (DAB adaptor protein 1a): marker via orthology, IEA based on DAB1 (Hsa)
- dab1b (DAB adaptor protein 1b): marker via orthology, IEA based on DAB1 (Hsa)
- disc1 (DISC1 scaffold protein): implicated via orthology, IEA based on DISC1 (Hsa)
- eif4ea (eukaryotic translation initiation factor 4ea): implicated via orthology, IEA based on EIF4E (Hsa)
- eif4eb (eukaryotic translation initiation factor 4eb): implicated via orthology, IEA based on EIF4E (Hsa)
- en2a (engrailed homeobox 2a): implicated via orthology, IEA based on EN2 (Hsa)
- en2b (engrailed homeobox 2b): implicated via orthology, IEA based on EN2 (Hsa)
- foxp2 (forkhead box P2): implicated via orthology, IEA based on FOXP2 (Hsa)
- gabra2a (gamma-aminobutyric acid type A receptor subunit alpha2a): implicated via orthology, IEA based on GABRA2 (Hsa)
- gabra4 (gamma-aminobutyric acid type A receptor subunit alpha4): implicated via orthology, IEA based on GABRA4 (Hsa)
- gabra5 (gamma-aminobutyric acid type A receptor subunit alpha5): marker via orthology, IEA based on GABRA5 (Hsa)
- gabrb1 (gamma-aminobutyric acid type A receptor subunit beta1): implicated via orthology, IEA based on GABRB1 (Hsa)
- gabrb2a (gamma-aminobutyric acid type A receptor subunit beta2a): implicated via orthology, IEA based on GABRB2 (Hsa)
- gabrb2b (gamma-aminobutyric acid type A receptor subunit beta2b): implicated via orthology, IEA based on GABRB2 (Hsa)
- gabrr2a (gamma-aminobutyric acid type A receptor subunit rho2a): implicated via orthology, IEA based on GABRR2 (Hsa)
- gabrr2b (gamma-aminobutyric acid type A receptor subunit rho2b): implicated via orthology, IEA based on GABRR2 (Hsa)
- glo1 (glyoxalase 1): implicated via orthology, IEA based on GLO1 (Hsa)
- grm8a (glutamate metabotropic receptor 8a): implicated via orthology, IEA based on GRM8 (Hsa)
- grm8b (glutamate metabotropic receptor 8b): implicated via orthology, IEA based on GRM8 (Hsa)
- grna (granulin a): marker via orthology, IEA based on GRN (Hsa)
- grnb (granulin b): marker via orthology, IEA based on GRN (Hsa)
- gstm.1 (glutathione S-transferase mu, tandem duplicate 1): implicated via orthology, IEA based on GSTM1 (Hsa)
- gstm.2 (glutathione S-transferase mu tandem duplicate 2): implicated via orthology, IEA based on GSTM1 (Hsa)
- hoxa1a (homeobox A1a): implicated via orthology, IEA based on HOXA1 (Hsa)
- hrasa (HRas proto-oncogene, GTPase a): implicated via orthology, IEA based on HRAS (Hsa)
- hrasb (HRas proto-oncogene, GTPase b): implicated via orthology, IEA based on HRAS (Hsa)
- hspd1 (heat shock protein family D (Hsp60) member 1): implicated via orthology, IEA based on HSPD1 (Hsa)
- il6 (interleukin 6 (interferon, beta 2)): marker via orthology, IEA based on IL6 (Hsa)
- jarid2a (jumonji and AT-rich interaction domain containing 2a): implicated via orthology, IEA based on JARID2 (Hsa)
- jarid2b (jumonji and AT-rich interaction domain containing 2b): implicated via orthology, IEA based on JARID2 (Hsa)
- kcnq3 (potassium voltage-gated channel subfamily Q member 3): implicated via orthology, IEA based on KCNQ3 (Hsa)
- kdm4c (lysine demethylase 4C): implicated via orthology, IEA based on KDM4C (Hsa)
- kmt2e (lysine methyltransferase 2E): implicated via orthology, IEA based on KMT2E (Hsa)
- lamb1a (laminin subunit beta 1a): implicated via orthology, IEA based on LAMB1 (Hsa)
- lamb1b (laminin subunit beta 1b): implicated via orthology, IEA based on LAMB1 (Hsa)
- mecp2 (methyl CpG binding protein 2): implicated via orthology, IEA based on MECP2 (Hsa)
- met (MET proto-oncogene, receptor tyrosine kinase): implicated via orthology, IEA based on MET (Hsa)
- mhc2d8.45b1 (major histocompatibility complex class II d8.45b1): implicated via orthology, IEA based on HLA-DRB1 (Hsa)
- mhc2dab (major histocompatibility complex class II DAB gene): implicated via orthology, IEA based on HLA-DRB1 (Hsa)
- mhc2dbb (major histocompatibility complex class II DBB gene): implicated via orthology, IEA based on HLA-DRB1 (Hsa)
- mhc2dcb (major histocompatibility complex class II DCB gene): implicated via orthology, IEA based on HLA-DRB1 (Hsa)
- mhc2dgb (major histocompatibility complex class II DGB gene): implicated via orthology, IEA based on HLA-DRB1 (Hsa)
- mtr (5-methyltetrahydrofolate-homocysteine methyltransferase): implicated via orthology, IEA based on MTR (Hsa)
- nf1a (neurofibromin 1a): implicated via orthology, IEA based on NF1 (Hsa)
- nf1b (neurofibromin 1b): implicated via orthology, IEA based on NF1 (Hsa)
- nlgn1 (neuroligin 1): implicated via orthology, IEA based on NLGN1 (Hsa)
- nlgn3a (neuroligin 3a): implicated via orthology, IEA based on NLGN3 (Hsa)
- nlgn3b (neuroligin 3b): implicated via orthology, IEA based on NLGN3 (Hsa)
- nlgn4xa (neuroligin 4 X-linked a): implicated via orthology, IEA based on NLGN4X (Hsa)
- nlgn4xb (neuroligin 4 X-linked b): implicated via orthology, IEA based on NLGN4X (Hsa)
- nomo (nodal modulator): implicated, TAS (zf3952) PMID:38253686
- nova2 (NOVA alternative splicing regulator 2): implicated via orthology, IEA based on NOVA2 (Hsa)
- ntrk2a (neurotrophic tyrosine kinase, receptor, type 2a): implicated via orthology, IEA based on NTRK2 (Hsa)
- ntrk2b (neurotrophic tyrosine kinase, receptor, type 2b): implicated via orthology, IEA based on NTRK2 (Hsa)
- pax6a (paired box 6a): implicated via orthology, IEA based on Pax6 (Rno)
- pax6b (paired box 6b): implicated via orthology, IEA based on Pax6 (Rno)
- pecam1a (platelet and endothelial cell adhesion molecule 1a): marker via orthology, IEA based on PECAM1 (Hsa)
- pecam1b (platelet and endothelial cell adhesion molecule 1b): marker via orthology, IEA based on PECAM1 (Hsa)
- pik3cg (phosphatidylinositol-4,5-bisphosphate 3-kinase, catalytic subunit gamma): implicated via orthology, IEA based on PIK3CG (Hsa)
- ptchd1 (patched domain containing 1): implicated via orthology, IEA based on PTCHD1 (Hsa)
- rapgef4a (Rap guanine nucleotide exchange factor 4a): implicated via orthology, IEA based on RAPGEF4 (Hsa)
- rapgef4b (Rap guanine nucleotide exchange factor 4b): implicated via orthology, IEA based on RAPGEF4 (Hsa)
- reln (reelin): implicated via orthology, IEA based on RELN (Hsa) | marker via orthology, IEA based on RELN (Hsa)
- rpl10 (ribosomal protein L10): implicated via orthology, IEA based on RPL10 (Hsa), RPL10 (Sce)
- rpp25a (ribonuclease P/MRP subunit p25, a): marker via orthology, IEA based on RPP25 (Hsa)
- rpp25b (ribonuclease P/MRP subunit p25, b): marker via orthology, IEA based on RPP25 (Hsa)
- setdb1a (SET domain bifurcated histone lysine methyltransferase 1a): implicated via orthology, IEA based on SETDB1 (Hsa)
- setdb1b (SET domain bifurcated histone lysine methyltransferase 1b): implicated via orthology, IEA based on SETDB1 (Hsa)
- shank2b (SH3 and multiple ankyrin repeat domains 2b): implicated via orthology, IEA based on SHANK2 (Hsa)
- slc25a12 (solute carrier family 25 member 12): implicated via orthology, IEA based on SLC25A12 (Hsa)
- slc6a4a (solute carrier family 6 member 4a): implicated via orthology, IEA based on SLC6A4 (Hsa)
- slc6a4b (solute carrier family 6 member 4b): implicated via orthology, IEA based on SLC6A4 (Hsa)
- tmlhe (trimethyllysine hydroxylase, epsilon): implicated via orthology, IEA based on TMLHE (Hsa)
- tnfa (tumor necrosis factor a (TNF superfamily, member 2)): marker via orthology, IEA based on TNF (Hsa)
- tnfb (tumor necrosis factor b (TNF superfamily, member 2)): marker via orthology, IEA based on TNF (Hsa)
- tph2 (tryptophan hydroxylase 2 (tryptophan 5-monooxygenase)): implicated via orthology, IEA based on TPH2 (Hsa)
- vamp2 (vesicle-associated membrane protein 2): implicated via orthology, IEA based on VAMP2 (Hsa)
- vldlr (very low density lipoprotein receptor): marker via orthology, IEA based on VLDLR (Hsa)

Further genes annotated to more specific terms (49):
atxn2l, mapk1, coro6, ptena, adsl, tlcd3bb, aldoca, cacna1db, foxp1b, aldoab, doc2a, cdipt, taok2b, coro1ca, ypel2a, taok2a, cacna1da, tufm, taok3a, tbx16, cacna1fa, ypel2b, aldob, bckdk, mapk3,
ypel1, cacna1sa, cacna1sb, coro1a, cacna1c, kif3b, coro1cb, cacna1fb, rph3aa, aldocb, ppp4ca, ypel3, doc2b, foxp1a, tlcd3ba, ppp4cb, aldoaa, taok1a, kctd10, coro1b, tnfaip1, ptenb, kctd13, asphd2
